Systemic Sclerosis [Scleroderma]
Homo sapiens, Harmonizome dataset DisGeNET Gene-Disease Associations

Link: https://www.disgenet.org/browser/0/1/0/C2364016
Set type: disease
Association: gene-disease associations curated from genetic association studies
Measurement: genetic association by data aggregation from genome-wide association and other genetic association studies

Genes (11):
WDR11, TNF, FBL, HLA-DQB1, ESR1, RNPC3, ERAL1, LTA, MMP1, EDN1, TOP1
